Organism: Mus musculus
Source: MSigDB 2026.2.Mm, GO biological process

Members (17):
- Ptn (pleiotrophin)
- Afdn (afadin, adherens junction formation factor)
- Cc2d1a (coiled-coil and C2 domain containing 1A)
- Zfp365 (zinc finger protein 365)
- Atg7 (autophagy related 7)
- Phactr1 (phosphatase and actin regulator 1)
- Chrna7 (cholinergic receptor, nicotinic, alpha polypeptide 7)
- Sema3a (sema domain, immunoglobulin domain (Ig), short basic domain, secreted, (semaphorin) 3A)
- Dock4 (dedicator of cytokinesis 4)
- Taok2 (TAO kinase 2)
- Atg16l1 (autophagy related 16 like 1)
- Sult4a1 (sulfotransferase family 4A, member 1)
- Igf2bp1 (insulin-like growth factor 2 mRNA binding protein 1)
- Nrp1 (neuropilin 1)
- Tpbg (trophoblast glycoprotein)
- Grip1 (glutamate receptor interacting protein 1)
- Cntnap2 (contactin associated protein-like 2)

Gene list: GOBP_DENDRITE_ARBORIZATION
dendrite arborization
Exact source: GO:0140059
